Disease: Estrogen Resistance
Species: Homo sapiens
Database: Rat Genome Database disease ontology annotations
Identifier: DOID:9002239
Synonyms: Estrogen insensitivity; Estrogen resistance syndrome; ESTRR
Parent terms: is a endocrine system disease
Evidence codes: IAGP association of genotype and phenotype

Genes annotated directly (3):
- TMEM59 (transmembrane protein 59): IAGP from ClinVar
- CCDC170 (coiled-coil domain containing 170): IAGP from ClinVar; IAGP from ClinVar PMID:33116287
- ESR1 (estrogen receptor 1): IAGP from ClinVar; IAGP from OMIM; IAGP from ClinVar PMID:25741868
